Organism: Danio rerio
Source: FishEnrichr library GO Biological Process 2018
Set type: genes annotated to a Gene Ontology biological process

Genes (13):
- slco1c1 (solute carrier organic anion transporter family, member 1C1)
- slc10a4 (solute carrier family 10 member 4)
- slco1d1 (solute carrier organic anion transporter family, member 1D1)
- vps18 (VPS18 core subunit of CORVET and HOPS complexes)
- slc51a (solute carrier family 51 member A)
- slco1e1 (solute carrier organic anion transporter family, member 1E1)
- slco1f2 (solute carrier organic anion transporter family, member 1F2)
- slco2b1 (solute carrier organic anion transporter family, member 2B1)
- slco1f4 (solute carrier organic anion transporter family, member 1F4)
- slco1f1 (solute carrier organic anion transporter family, member 1F1)
- slc10a2 (solute carrier family 10 member 2)
- LOC100334356 (solute carrier organic anion transporter family member 1C1-like)
- slc10a1 (solute carrier family 10 member 1)

Set: bile acid and bile salt transport (GO:0015721)
